NCI-H2369
Homo sapiens, Harmonizome dataset Klijn et al., Nat. Biotechnol., 2015 Cell Line Gene Mutation Profiles

cell line derived from lung (Klijn et al., Nat. Biotechnol., 2015)

Set type: cell line
Association: gene-cell line associations by mutation of gene in cell line
Measurement: single nucleotide polymorphism by microarray

Genes (72):
AMDHD2 TRIM38 CRYBG3 ARHGEF17 MCPH1 SRRM2 PML MYO5A HNRNPAB HPSE ZNF7 SUPT20H SLC25A27 SYNE2 NHSL3 PCNP VPS51 KMT2E RNF115 RB1CC1 IP6K1 TTC28 ABHD11 ITGB4 MXRA8
NPRL3 TXNIP CLTCL1 HSPA9 NFE2L2 IFI35 OSBPL7 PASK PKP4 ARHGAP33 ESYT2 ADO DGKD RHOBTB1 ITGA4 RAB3GAP2 ARID1B ZNF229 EP300 ALDH1B1 MAP2K4 SENP7 VPS45 FAM135A AFDN
COL18A1 GJD3 BOD1 ECSIT MAST4 LZTS3 BIRC6 ZNF606 TYMP ITPKC SLC8B1 ZRANB1 CASZ1 SP3 SETD1A AXL PROSER1 DOCK1 SZT2 LAMA1 ZDHHC11 EIF2AK3
